# Positive Regulation of Production of Molecular Mediator of Immune Response (GO:0002702)

Organism: Homo sapiens
Source: Enrichr library GO Biological Process 2026
Set type: genes annotated to a Gene Ontology biological process
Resource: http://www.geneontology.org/

Genes (42):
SLC7A5, EPHB2, CD86, IL21, WNT5A, SASH3, TLR9, IRF5, PHB2, LACC1, NOD2, XBP1, DNAJB9, RBP4, HLA-E, GALNT2, FFAR3, CLCF1, VAMP3, INAVA, TNFRSF14, LAPTM5, GPI, SPHK2, SCIMP,
IL6, CLEC7A, TRIM6, PTPRC, IL10, PHB1, F2RL1, CD244, IL13, MZB1, TNFRSF4, XCL1, DEFB131A, FFAR2, TNFSF4, IL2, STX4
